Phenotype: cell
Organism: Danio rerio
Source: ZFIN single-gene phenotypes, by affected structure or process
Aspect: zebrafish anatomy
Further genes annotated only to more specific terms: 3100
Anatomical structure that has as its parts a maximally connected cell compartment surrounded by a plasma membrane.
Identifier: ZFA:0009000
Synonyms: cells
Parent terms: is a anatomical structure; part of whole organism
Child terms with annotated genes: adaxial cell (19); yolk (490); blastomere (40); migratory slow muscle precursor cell (1); unfertilized egg (14); micropylar cell (2); auditory epithelial support cell (1); xanthoblast (4); iridoblast (2); structural cell (10); fertilized egg (14); hematopoietic cell (661); mural cell (10); stem cell (154); embryonic cell (86); ionocyte progenitor cell (4); keratinocyte progenitor cell (1); neuron neural crest derived (364); glioblast (8); germ line cell (134); myoblast (18); fibroblast (2); chondroblast (4); ameloblast (1); odontoblast (2); osteoblast (15); ciliated cell (35); epithelial cell (330); circulating cell (4); osteoclast (4); glial cell (140); neurectodermal cell (3); mesenchymal cell (2); fat cell (6); osteocyte (2); pigment cell (495); exocrine cell (2); endocrine cell (94); electrically active cell (1203); barrier cell (121); motile cell (377); ectodermal cell (2); mesodermal cell (12); endodermal cell (21); hatching gland cell (7); keratin accumulating cell (12); mucus secreting cell (14); myelin accumulating cell (16); tendon cell (1); stromal cell (61); melanoblast (12); acinar cell (9); muscle precursor cell (3); terminal Schwann cell (1); neuroepithelial cell (28); neuromast support cell (8); somatic cell (4); lens fiber cell (19); heart valve cell (3)

Genes whose perturbation gives this phenotype (46):
- linc-tr: (chromosome, telomeric region decreased length) WT + MO2-linc-tr ZDB-PUB-140410-20
- vangl2: (extracellular matrix decreased size) vangl2<m209> ZDB-PUB-130918-11; (extracellular matrix organization quality) vangl2<m209> ZDB-PUB-130918-11
- mcu (mitochondrial calcium uniporter): (ATP decreased amount) mcu<tpl124/tpl124> ZDB-PUB-190328-5; (ATP decreased amount) mcu<tpl124/+> ZDB-PUB-190328-5
- bmb (brambleberry): (pronucleus present) bmb<p22atuz/p22atuz> (TL) ZDB-PUB-120807-41
- rock2b (rho-associated, coiled-coil containing protein kinase 2b): (apical surface increased size) AB + MO1-rock2b ZDB-PUB-101201-10; (apical side increased width) pt19Tg + MO1-rock2b (AB) ZDB-PUB-101201-10
- trmu (tRNA 5-methylaminomethyl-2-thiouridylate methyltransferase): (ATP decreased amount) trmu<zf3047/zf3047> ZDB-PUB-180824-10
- pcnt (pericentrin): (centrosome absent) pcnt<tup5/tup5> ZDB-PUB-180502-9; (centrosome absent) pcnt<tup2/tup2> ZDB-PUB-180502-9
- aurka (aurora kinase A): (spindle disorganized) WT + MO1-aurka ZDB-PUB-130204-4
- ikbkb (inhibitor of nuclear factor kappa B kinase subunit beta): (nucleus increased amount) ikbkb<sq302/sq302> ZDB-PUB-170817-11; (detached from cell) ikbkb<sq302/sq302> ZDB-PUB-170817-11; (cleavage furrow decreased amount) ikbkb<sq302/sq302> ZDB-PUB-170817-11
- stil (STIL centriolar assembly protein): (gamma-tubulin complex mislocalised) stil<cz65/cz65> (AB) ZDB-PUB-070629-19; (spindle disorganized) stil<cz65/cz65> (AB) ZDB-PUB-070629-19; (spindle pole centrosome absent) stil<cz65/cz65> (AB) ZDB-PUB-070629-19; 3 more
- mlxip (MLX interacting protein): (microtubule decreased length) WT + MO1-mlxip ZDB-PUB-201002-146; (microtubule morphology) WT + MO1-mlxip ZDB-PUB-201002-146
- rad21a (RAD21 cohesin complex component a): (spindle morphology) rad21a<nz171/nz171> (AB) ZDB-PUB-070629-1; (spindle morphology) AB + MO2-rad21a ZDB-PUB-070629-1
- coil (coilin p80): (small nuclear ribonucleoprotein complex dispersed) WT + MO1-coil ZDB-PUB-100408-9; (Cajal body decreased amount) WT + MO1-coil ZDB-PUB-100408-9
- dync1li1 (dynein, cytoplasmic 1, light intermediate chain 1): (mitotic spindle pole broken) TU + MO1-dync1li1 ZDB-PUB-161224-20; (mitotic spindle elongated) TU + MO1-dync1li1 ZDB-PUB-161224-20
- ewsr1a (EWS RNA binding protein 1a): (chromosome amount) ewsr1a<zm00260171Tg/zm00260171Tg> ZDB-PUB-160826-8; (spindle structure) WT + MO1-ewsr1a ZDB-PUB-071009-8
- atp6ap1b (ATPase H+ transporting accessory protein 1b): (plasma membrane decreased amount) atp6ap1b<au82/au82> ZDB-PUB-150809-1
- atp6v0ca (ATPase H+ transporting V0 subunit ca): (phagophore increased amount) atp6v0ca<hi1207Tg/hi1207Tg> ZDB-PUB-161123-2
- plk4 (polo-like kinase 4 (Drosophila)): (mitotic spindle morphology) AB/TU + MO2-plk4 + MO3-plk4 ZDB-PUB-170214-276; (centriole decreased amount) AB/TU + MO2-plk4 + MO3-plk4 ZDB-PUB-170214-276
- kcnh1a (potassium voltage-gated channel subfamily H member 1a): (detached from post-vent region) AB/TU + MO1-kcnh1a ZDB-PUB-120830-39
- dhx8 (DEAH-box helicase 8): (mitotic spindle disorganized) dhx8<hg9/hg9>; y1Tg (EKW) ZDB-PUB-120315-3
- racgap1 (Rac GTPase activating protein 1): (binucleate) racgap1<ta52a/ta52a> ZDB-PUB-160625-7; (multinucleate) WT + MO1-racgap1 ZDB-PUB-160625-7; (increased size) WT + MO1-racgap1 ZDB-PUB-160625-7; 4 more
- smn1 (survival of motor neuron 1, telomeric): (small nuclear ribonucleoprotein complex dispersed) AB + MO1-smn1 ZDB-PUB-110221-18; (Cajal body decreased amount) AB + MO1-smn1 ZDB-PUB-110221-18
- aurkb (aurora kinase B): (nucleus condensed) aurkb<hi1045Tg/hi1045Tg> ZDB-PUB-090629-17; (midbody decreased mass density) aurkb<hi1045Tg/hi1045Tg> ZDB-PUB-090629-17
- prrc1 (proline-rich coiled-coil 1): (lamellipodium decreased amount) WT + MO1-prrc1 ZDB-PUB-080326-20
- ttll11 (tubulin tyrosine ligase-like family, member 11): (micronucleus increased amount) e103Tg + MO3-ttll11 (AB) ZDB-PUB-221123-9; (chromosome segregation decreased process quality) AB + CRISPR2-ttll11 + CRISPR3-ttll11 + CRISPR4-ttll11 ZDB-PUB-221123-9; (micronucleus increased amount) AB + CRISPR2-ttll11 + CRISPR3-ttll11 + CRISPR4-ttll11 ZDB-PUB-221123-9; 3 more
- fbxo5 (F-box protein 5): (increased size) fbxo5<ti245/ti245> ZDB-PUB-160625-7; (chromosome undivided) fbxo5<hi2648Tg/hi2648Tg> ZDB-PUB-090828-20; (chromosome polyploid) fbxo5<hi2648Tg/hi2648Tg> ZDB-PUB-090828-20; 3 more
- sprtn (SprT-like N-terminal domain): (nucleus damaged) WT + MO1-sprtn ZDB-PUB-191226-35
- cdt1 (chromatin licensing and DNA replication factor 1): (increased size) WT + MO1-cdt1 ZDB-PUB-121102-7
- cdh2 (cadherin 2, type 1, N-cadherin (neuronal)): (filopodium present) cdh2<tg1a/tg1a> ZDB-PUB-970210-17
- spns1 (SPNS lysolipid transporter 1, lysophospholipid): (phagophore increased amount) spns1<hi891Tg/hi891Tg> ZDB-PUB-161123-2
- tert (telomerase reverse transcriptase): (chromosome, telomeric region decreased length) tert<hu3430/hu3430> ZDB-PUB-140410-20
- rap1b (RAP1B, member of RAS oncogene family): (accumulation tail bud dorsal side) WT + MO1-rap1b ZDB-PUB-121206-14
- myo5b (myosin VB): (vesicle increased accumulation periderm) zf106Tg + MO1-myo5b ZDB-PUB-140919-1; (lysosome increased accumulation periderm) zf106Tg + MO1-myo5b ZDB-PUB-140919-1; (endosome increased accumulation periderm) zf106Tg + MO1-myo5b ZDB-PUB-140919-1
- ccdc28b (coiled-coil domain containing 28B): (detached from neural tube) WT + MO1-ccdc28b ZDB-PUB-051214-11
- odf2a (outer dense fiber of sperm tails 2a): (pericentriolar material disorganized) cu6Tg + MO1-odf2a (AB/TU) ZDB-PUB-220525-4; (centrosome increased distribution) cu6Tg + MO1-odf2a (AB/TU) ZDB-PUB-220525-4; (centrosome spatial pattern) cu6Tg + MO1-odf2a (AB/TU) ZDB-PUB-220525-4
- bbs4 (Bardet-Biedl syndrome 4): (detached from neural tube) WT + MO1-bbs4 ZDB-PUB-051214-11
- marcksb (myristoylated alanine-rich protein kinase C substrate b): (filamentous actin disorganized) WT + MO1-marcksb ZDB-PUB-130410-29; (lacks parts or has fewer parts of type cell filopodium) WT + MO1-marcksb ZDB-PUB-130410-29
- ewsr1b (EWS RNA-binding protein 1b): (spindle structure) WT + MO1-ewsr1b ZDB-PUB-071009-8
- ccdc85b (coiled-coil domain containing 85B): (accumulation forebrain ventricle) WT + MO1-ccdc85b ZDB-PUB-140712-15
- smc3 (structural maintenance of chromosomes 3): (spindle morphology) AB + MO6-smc3 ZDB-PUB-070629-1
- gpc4 (glypican 4): (extracellular matrix organization quality) gpc4<m119/m119> ZDB-PUB-130918-11; (extracellular matrix increased size) gpc4<m119/m119> ZDB-PUB-130918-11
- esco2 (establishment of sister chromatid cohesion N-acetyltransferase 2): (chromosome separated from cell chromosome) esco2<uab1/uab1> ZDB-PUB-150606-7; (chromosome amount) esco2<hi2865Tg/hi2865Tg> ZDB-PUB-150606-7; (micronucleus increased amount) esco2<hi2865Tg/hi2865Tg> ZDB-PUB-150606-7; 6 more
- plk1 (polo-like kinase 1 (Drosophila)): (mitotic spindle disorganized) WT + MO2-plk1 ZDB-PUB-100621-32; (centrosome variability of size) WT + MO2-plk1 ZDB-PUB-100621-32; (centrosome position) WT + MO2-plk1 ZDB-PUB-100621-32
- tbx16 (T-box transcription factor 16): (accumulation caudal fin) tbx16<b104/b104> (AB) ZDB-PUB-980820-3
- utp25 (UTP25 small subunit processor component): (nucleolus increased amount) utp25<hi429Tg/hi429Tg> ZDB-PUB-190219-8
- dync1li2 (dynein, cytoplasmic 1, light intermediate chain 2): (mitotic spindle pole structure) TU + MO2-dync1li2 ZDB-PUB-161224-20; (mitotic spindle elongated) TU + MO2-dync1li2 ZDB-PUB-161224-20
